Disease: Metaphyseal sclerosis
Species: Homo sapiens
Database: DisGeNET, all sources
UMLS: C3552526
Class: Finding

Score 0.1 to 0.3 (7):
- ACP5 (acid phosphatase 5, tartrate resistant)
- CENPE (centromere protein E)
- MMP13 (matrix metallopeptidase 13)
- SRP54 (signal recognition particle 54)
- SBDS (SBDS ribosome maturation factor)
- CTC1 (CST telomere replication complex component 1)
- DNAJC21 (DnaJ heat shock protein family (Hsp40) member C21)
